Set: Torsion dystonia
Species: Homo sapiens
Database: Enrichr library PheWeb 2019
Set type: genes mapped to variants associated with a trait
Resource: http://pheweb.sph.umich.edu/

Genes (18):
- AKT3 (AKT serine/threonine kinase 3)
- ALDH1A2 (aldehyde dehydrogenase 1 family member A2)
- ARHGAP32 (Rho GTPase activating protein 32)
- CDKAL1 (CDKAL1 threonylcarbamoyladenosine tRNA methylthiotransferase)
- CRIM1 (cysteine rich transmembrane BMP regulator 1)
- HTR3B (5-hydroxytryptamine receptor 3B)
- KCNJ5 (potassium inwardly rectifying channel subfamily J member 5)
- KLHL30 (kelch like family member 30)
- LINC01101 (long independently transcribed non-coding RNA 1101)
- MTMR7 (myotubularin related protein 7)
- RNF32-DT (RNF32 divergent transcript)
- SDCCAG8 (SHH signaling and ciliogenesis regulator SDCCAG8)
- SLC10A2 (solute carrier family 10 member 2)
- SLC9A3 (solute carrier family 9 member A3)
- TMEM229A (transmembrane protein 229A)
- TMPRSS5 (transmembrane serine protease 5)
- TRIB1 (tribbles pseudokinase 1)
- USP28 (ubiquitin specific peptidase 28)
